Disease: Meckel syndrome 6
Species: Caenorhabditis elegans
Database: Alliance of Genome Resources disease annotations
Description: A Meckel syndrome that has material basis in an autosomal recessive mutation of the CC2D2A gene on chromosome 4p15.32.
Identifier: DOID:0070120
Synonyms: Meckel-Gruber syndrome, type 6; Meckel syndrome, type 6; MKS6
Parent terms: is a Meckel syndrome; is a polycystic kidney disease; is a Encephalocele
Evidence codes: IEA electronic annotation

Associated genes (1):
- mks-6 (C2 domain-containing protein): implicated via orthology, IEA based on CC2D2A (Hsa)
